nitrate reductase (NADPH) activity
Aspergillus nidulans FGSC A4, Gene Ontology annotations

Catalysis of the reaction: nitrite + NADP+ + H2O = nitrate + NADPH + H+.

Identifier: GO:0050464
Parent terms: is a nitrate reductase [NAD(P)H] activity
Aspect: molecular function
Evidence codes: IDA direct assay; IEA electronic annotation; IMP mutant phenotype

Genes annotated directly (6):
- ANIA_08449 (putative nitrate reductase): enables, IEA
- cnxH: contributes to, IMP PMID:796678
- cnxG: contributes to, IMP PMID:796678
- niaD (nitrate reductase niaD): enables, IDA PMID:17826; IMP PMID:5796514; IMP PMID:6381230; IMP PMID:6817753; 1 more
- ANIA_03778 (protein cnxE): contributes to, IMP PMID:796678
- ANIA_00947 (molybdenum cofactor biosynthesis protein cnxABC): contributes to, IMP PMID:796678
